Organism: Homo sapiens
Source: KEA3, Cheng.PPI library
Content: binding partners compiled by Cheng and colleagues

Interacting proteins (17):
- TAOK1 (TAO kinase 1)
- MAP3K4 (mitogen-activated protein kinase kinase kinase 4)
- SMAD7 (SMAD family member 7)
- MAPK3 (mitogen-activated protein kinase 3)
- PKN1 (protein kinase N1)
- MAP3K5 (mitogen-activated protein kinase kinase kinase 5)
- PLCB2 (phospholipase C beta 2)
- DCTN1 (dynactin subunit 1)
- RPL13 (ribosomal protein L13)
- MAPK8IP2 (mitogen-activated protein kinase 8 interacting protein 2)
- NPHS1 (NPHS1 adhesion molecule, nephrin)
- MAPK12 (mitogen-activated protein kinase 12)
- DYRK1B (dual specificity tyrosine phosphorylation regulated kinase 1B)
- TAOK2 (TAO kinase 2)
- ALDOC (aldolase, fructose-bisphosphate C)
- MAPK14 (mitogen-activated protein kinase 14)
- ELK1 (ETS transcription factor ELK1)

Kinase: MAP2K3 (mitogen-activated protein kinase kinase 3)
